Organism: Drosophila melanogaster
Source: Alliance of Genome Resources curated wild-type expression
Further genes annotated only to more specific terms: 1204

Genes expressed here (2):
- upd1 (unpaired 1): (embryonic stage 13, RNA in situ) PMID:10231580; (embryonic stage 14, RNA in situ) PMID:10231580
- dnt (doughnut on 2): (embryonic stage 14, RNA in situ) PMID:10231580; (embryonic stage 16, RNA in situ) PMID:10231580; 3 more

Structure: imaginal tissue
Any group of similar imaginal cells, such as an imaginal disc, imaginal ring or imaginal island, or a precursor tissue that forms one of them. These tissues develop separately from other embryonic and larval tissues and they generate adult structures during metamorphosis.
Identifier: FBbt:00047552
Synonyms: imaginal structure
Parent terms: is a developing material anatomical entity
Child terms with annotated genes: embryonic imaginal tissue (75); larval imaginal tissue (1161); dorsal imaginal tissue (18); ventral imaginal tissue (36)
